Compound: pyrazinamide
Species: Homo sapiens
Database: DSigDB
Evidence: text mining of abstracts

Genes named with it (9):
- CYP2C8 (cytochrome P450 family 2 subfamily C member 8): PMID 20853551, 23082213, 24593909, 20392357, 20819434, 24820076
- GLI2 (GLI family zinc finger 2): PMID 23140987, 22233564, 22573731, 22573731, 24288475
- IFNG (interferon gamma): PMID 20843412, 20444533, 20435388, 21441678, 23737114, 21126375
- IGHV3-16 (immunoglobulin heavy variable 3-16 (non-functional)): PMID 20853551, 20853551, 23082213, 24593909, 24114827, 20819434
- GRN (granulin precursor): PMID 20665445, 21575292, 23044446, 24200275, 21968358
- ALB (albumin): PMID 24088753, 24429311, 22059181, 20156055, 23569949, 24472085
- CSF2 (colony stimulating factor 2): PMID 20146981, 20709598, 23196452, 23509148, 23529866
- TSPAN1 (tetraspanin 1): PMID 22283902, 23082213, 21968358, 24593909, 20392357, 20941486
- GINS1 (GINS complex subunit 1): PMID 23161636, 23161636, 21775138, 21775138, 20876380, 20876380
